Gene set: GOBP_REGULATION_OF_PROTEIN_MONOUBIQUITINATION
Species: Mus musculus
Database: MSigDB 2026.2.Mm, GO biological process
Description: regulation of protein monoubiquitination
Exact source: GO:1902525

Members (7):
Birc2, Fancm, Pef1, Wdr48, Pdcd6, Ubb, Tsg101
